Organism: Mus musculus
Source: DIANA-TarBase v9

Targets supported by HITS-CLIP (3):
Il1r1 Zfp827 Raly

microRNA: mmu-miR-3071-3p
